Organism: Mus musculus
Source: miEAA, MNDR precursor

microRNAs (245):
mmu-let-7b, mmu-let-7d, mmu-let-7e, mmu-let-7g, mmu-let-7i, mmu-mir-100, mmu-mir-101a, mmu-mir-101b, mmu-mir-106a, mmu-mir-106b, mmu-mir-107, mmu-mir-10a, mmu-mir-10b, mmu-mir-1188, mmu-mir-1193, mmu-mir-1198, mmu-mir-122, mmu-mir-1224, mmu-mir-1247, mmu-mir-1251, mmu-mir-125a, mmu-mir-125b-2, mmu-mir-127, mmu-mir-1306, mmu-mir-130a,
mmu-mir-130b, mmu-mir-132, mmu-mir-133b, mmu-mir-136, mmu-mir-137, mmu-mir-138-1, mmu-mir-139, mmu-mir-140, mmu-mir-143, mmu-mir-145a, mmu-mir-146a, mmu-mir-146b, mmu-mir-147, mmu-mir-148b, mmu-mir-149, mmu-mir-151, mmu-mir-153, mmu-mir-154, mmu-mir-155, mmu-mir-15a, mmu-mir-15b, mmu-mir-17, mmu-mir-181a-1, mmu-mir-181c, mmu-mir-182,
mmu-mir-183, mmu-mir-1839, mmu-mir-184, mmu-mir-1843a, mmu-mir-1843b, mmu-mir-185, mmu-mir-186, mmu-mir-188, mmu-mir-1894, mmu-mir-18a, mmu-mir-18b, mmu-mir-190a, mmu-mir-192, mmu-mir-193a, mmu-mir-193b, mmu-mir-194-2, mmu-mir-195a, mmu-mir-196a-2, mmu-mir-196b, mmu-mir-19a, mmu-mir-1b, mmu-mir-200c, mmu-mir-204, mmu-mir-206, mmu-mir-20a,
mmu-mir-20b, mmu-mir-210, mmu-mir-212, mmu-mir-214, mmu-mir-216a, mmu-mir-216b, mmu-mir-21a, mmu-mir-22, mmu-mir-221, mmu-mir-222, mmu-mir-223, mmu-mir-23a, mmu-mir-23b, mmu-mir-24-2, mmu-mir-25, mmu-mir-26b, mmu-mir-27a, mmu-mir-27b, mmu-mir-28a, mmu-mir-291b, mmu-mir-293, mmu-mir-296, mmu-mir-298, mmu-mir-299a, mmu-mir-29a,
mmu-mir-29b-1, mmu-mir-29c, mmu-mir-301a, mmu-mir-302a, mmu-mir-3059, mmu-mir-3060, mmu-mir-3064, mmu-mir-3065, mmu-mir-3066, mmu-mir-3067, mmu-mir-3068, mmu-mir-3069, mmu-mir-3072, mmu-mir-3081, mmu-mir-3082, mmu-mir-3085, mmu-mir-3086, mmu-mir-3091, mmu-mir-3092, mmu-mir-3094, mmu-mir-3095, mmu-mir-30a, mmu-mir-30b, mmu-mir-30c-1, mmu-mir-30d,
mmu-mir-30e, mmu-mir-31, mmu-mir-3105, mmu-mir-3110, mmu-mir-320, mmu-mir-323, mmu-mir-324, mmu-mir-325, mmu-mir-326, mmu-mir-328, mmu-mir-329, mmu-mir-33, mmu-mir-330, mmu-mir-331, mmu-mir-335, mmu-mir-337, mmu-mir-338, mmu-mir-339, mmu-mir-340, mmu-mir-342, mmu-mir-344b, mmu-mir-344c, mmu-mir-344e, mmu-mir-346, mmu-mir-3475,
mmu-mir-34a, mmu-mir-34b, mmu-mir-34c, mmu-mir-350, mmu-mir-351, mmu-mir-3544, mmu-mir-362, mmu-mir-369, mmu-mir-374c, mmu-mir-375, mmu-mir-376a, mmu-mir-376b, mmu-mir-377, mmu-mir-379, mmu-mir-380, mmu-mir-382, mmu-mir-384, mmu-mir-410, mmu-mir-411, mmu-mir-423, mmu-mir-425, mmu-mir-433, mmu-mir-434, mmu-mir-449c, mmu-mir-455,
mmu-mir-463, mmu-mir-465a, mmu-mir-466a, mmu-mir-466d, mmu-mir-466e, mmu-mir-466m, mmu-mir-467b, mmu-mir-467c, mmu-mir-467d, mmu-mir-467e, mmu-mir-487b, mmu-mir-488, mmu-mir-489, mmu-mir-491, mmu-mir-494, mmu-mir-495, mmu-mir-496a, mmu-mir-499, mmu-mir-501, mmu-mir-503, mmu-mir-505, mmu-mir-5107, mmu-mir-532, mmu-mir-539, mmu-mir-540,
mmu-mir-541, mmu-mir-542, mmu-mir-543, mmu-mir-544, mmu-mir-547, mmu-mir-5616, mmu-mir-5620, mmu-mir-5621, mmu-mir-5624, mmu-mir-5625, mmu-mir-574, mmu-mir-652, mmu-mir-664, mmu-mir-665, mmu-mir-668, mmu-mir-669h, mmu-mir-670, mmu-mir-671, mmu-mir-674, mmu-mir-677, mmu-mir-679, mmu-mir-693, mmu-mir-701, mmu-mir-708, mmu-mir-712,
mmu-mir-742, mmu-mir-743b, mmu-mir-744, mmu-mir-758, mmu-mir-764, mmu-mir-770, mmu-mir-7a-2, mmu-mir-872, mmu-mir-873a, mmu-mir-874, mmu-mir-877, mmu-mir-880, mmu-mir-883a, mmu-mir-883b, mmu-mir-92a-2, mmu-mir-93, mmu-mir-96, mmu-mir-98, mmu-mir-99a, mmu-mir-99b

microRNA set: Amyotrophic lateral sclerosis
